persistent hyaloid artery
Mus musculus (genes given as human orthologs), Harmonizome dataset MPO Gene-Phenotype Associations

incomplete regression of the hyaloid artery, usually accompanied by persistence of the hyperplastic primary vitreous; small remnants of the artery may remain with free remnants sometimes seen as floating material (aka muscae volitantes); an anterior remnant of the hyaloid artery can be seen as Mittendorf's dot, a small pinpoint-like scar on the posterior surface of the lens; a posterior remnant may be seen where the artery left the optic disc, and is known as Bergmeister's papilla (Mammalian Phenotype Ontology, MP_0012538)

Link: http://www.informatics.jax.org/searches/Phat.cgi?id=MP:0012538
Set type: phenotype
Association: gene-phenotype associations from phenotyping studies of knockout mice
Measurement: association by various assays depending on phenotype

Genes (2):
AHR, SEMA3E
